Organism: Aspergillus nidulans FGSC A4
Source: Gene Ontology annotations
Aspect: molecular function
Evidence codes: IEA electronic annotation

Genes annotated directly (1):
- ANIA_10324 (NEDD8-conjugating protein UBC12): enables, IEA

GO term: NEDD8 conjugating enzyme activity
Isoenergetic transfer of NEDD8 from one protein to another via the reaction X-NEDD8 + Y = Y-NEDD8 + X, where both the X-NEDD8 and Y-NEDD8 linkages are thioester bonds between the C-terminal amino acid of NEDD8 and a sulfhydryl side group of a cysteine residue.
Identifier: GO:0061654
Parent terms: is a NEDD8 transferase activity; is a ubiquitin-like protein conjugating enzyme activity
